Organism: Canis lupus familiaris
Source: Gene Ontology annotations
Aspect: molecular function
Further genes annotated only to more specific terms: 952
Evidence codes: IBA biological aspect of ancestor; IEA electronic annotation; ISS sequence or structural similarity

Genes annotated directly (10):
- ESRRA (estrogen related receptor alpha): enables, IEA; ISS
- A0A8I3RZN4: enables, IBA
- RAG1 (recombination activating 1): enables, IEA; IBA
- HIF1A (hypoxia inducible factor 1 subunit alpha): contributes to, IEA | enables, IEA
- CBFB (core-binding factor subunit beta): contributes to, IBA | enables, IEA
- PPARA (peroxisome proliferator activated receptor alpha): enables, IEA; ISS
- ZNF316 (zinc finger protein 316): enables, IBA
- EPAS1 (endothelial PAS domain protein 1): contributes to, IEA | enables, IEA
- SOX9 (SRY-box transcription factor 9): enables, ISS
- TFAP2B (transcription factor AP-2 beta): enables, IEA; ISS

Genes annotated directly: enables, IEA (405):
A0A8I3MH75, A0A8I3MJY8, A0A8I3MSZ9, A0A8I3NLH6, A0A8I3P1G5, A0A8I3PAQ7, A0A8I3PRV9, A0A8I3PXD3, A0A8I3Q0G1, A0A8I3S5F4, A0A8I3SB09, ALX1, ALX4, AR, ARNT, ASCL1, ASCL2, ATF1, ATF2, ATF3, ATF4, ATF5, ATF6, ATF6B, ATOH1,
BACH1, BACH2, BARX2, BATF, BATF2, BATF3, BCL11B, BCL2, BPTF, BSX, CALCOCO1, CAMTA1, CAMTA2, CDX2, CEBPB, CEBPE, CEBPG, CLOCK, CREB1, CREB3, CREB3L1, CREB3L2, CREB3L3, CREB3L4, CREB5,
CTCF, CTCFL, CUX1, CUX2, CXXC5, DBP, DDIT3, DLX4, DMBX1, DMRT1, DMRT2, DMRT3, DMRTA1, DMRTA2, DMRTB1, DMRTC2, E2F1, E2F3, E2F6, EGR1, EGR3, EHF, ELF1, ELF2, ELF3,
ELF4, ELF5, ELK1, ELK3, ELK4, EOMES, ERF, ERFL, ERG, ESR1, ESR2, ESRRB, ESRRG, ETS1, ETS2, ETV1, ETV2, ETV3, ETV3L, ETV4, ETV5, ETV6, ETV7, FERD3L, FEV,
FEZF2, FLI1, FOS, FOSL1, FOSL2, FOXA1, FOXA2, FOXA3, FOXB1, FOXB2, FOXC1, FOXC2, FOXD1, FOXD2, FOXD3, FOXE1, FOXE3, FOXF1, FOXF2, FOXG1, FOXH1, FOXI1, FOXI2, FOXI3, FOXJ1,
FOXJ2, FOXJ3, FOXK1, FOXK2, FOXL1, FOXL3, FOXM1, FOXN1, FOXN2, FOXN3, FOXN4, FOXO1, FOXO3, FOXO4, FOXO6, FOXP1, FOXP2, FOXP3, FOXP4, FOXR1, FOXR2, FOXS1, GABPA, GATA1, GATA2,
GATA3, GATA4, GATA5, GATA6, GATAD1, GATAD2A, GATAD2B, GCM2, GLI1, GLI2, GLI3, GMEB1, GMEB2, GRHL3, GSC2, GSX1, GZF1, HAND1, HAND2, HESX1, HEY2, HEYL, HHEX, HIC1, HLF,
HMX3, HNF4A, HNF4G, HOXA1, HOXA13, HOXA2, HOXA7, HOXB1, HOXB13, HOXB2, HOXB8, HOXD1, HSF1, HSF2, HSF4, HSF5, IKZF3, IKZF4, IRF1, IRF2, IRF3, IRF6, ISL1, ISX, JDP2,
JUN, JUNB, JUND, KDM2B, KDM6B, KLF14, LEF1, LHX2, LHX3, LHX4, LOC100684414, LOC100686571, LOC100855887, LOC111089966, LOC111094819, LOC119865621, LOC119868754, LOC119878088, LOC491957, LOC607038, LOC607149, LONP1, MAEL, MAF, MAFA,
MAFB, MAFF, MAFG, MAFK, MEF2A, MEIS1, MEIS2, MEN1, MEOX2, MSX1, MSX2, MTA1, MTA2, MYOD1, MYOG, MYRF, NFATC2, NFE2, NFE2L1, NFE2L2, NFE2L3, NFILZ, NFYA, NFYB, NKX2-8,
NKX3-1, NKX6-2, NKX6-3, NR1D1, NR1D2, NR1H2, NR1H3, NR1H4, NR1I2, NR1I3, NR2C1, NR2C2, NR2E1, NR2E3, NR2F1, NR2F2, NR2F6, NR3C1, NR3C2, NR4A1, NR4A2, NR4A3, NR5A1, NR5A2, NR6A1,
NSD2, PAX3, PAX7, PBX1, PBX3, PDX1, PGR, PKNOX2, POLRMT, POU1F1, POU2F2, POU2F3, POU3F1, POU3F2, POU3F3, POU3F4, POU4F1, POU4F2, POU4F3, POU6F1, PPARD, PPARG, PRDM1, PRDM16, PRDM2,
PRDM5, PROX1, PTF1A, RARA, RARB, RARG, RELA, RERE, REST, RFX5, RORA, RORB, RORC, RXRA, RXRB, RXRG, SAFB2, SATB2, SCRT1, SHOX, SHOX2, SIRT3, SIX2, SIX3, SIX4,
SLTM, SMAD4, SNAI1, SNAI2, SOX17, SOX18, SOX7, SOX8, SP1, SP4, SP5, SPDEF, SPI1, SPIB, SPIC, SRF, STAT3, STAT5A, STAT6, SUZ12, TBX2, TBX21, TBX5, TCF7L2, TEF,
TFAM, TFAP4, THAP1, THAP10, THAP9, THRA, THRB, TLX2, TP53BP1, TP63, TRIM24, TRPS1, TSN, TSNAX, USF1, VDR, VENTX, WT1, XBP1, YY1, ZBED1, ZBTB14, ZBTB18, ZBTB4, ZBTB48,
ZBTB49, ZBTB7A, ZFAT, ZFP28, ZGPAT, ZNF140, ZNF148, ZNF174, ZNF189, ZNF24, ZNF263, ZNF274, ZNF281, ZNF34, ZNF410, ZNF432, ZNF451, ZNF454, ZNF485, ZNF597, ZNF711, ZNF775, ZNF790, ZNF875, ZNF892,
ZSCAN10, ZSCAN16, ZSCAN2, ZSCAN25, ZSCAN31

Genes annotated directly: enables, IBA; IEA (17):
CSRNP3, CHCHD2, HLX, NLRP3, CSRNP2, PGBD2, MYRFL, SNAPC1, JMJD4, MYBBP1A, SAFB, POU2AF2, CSRNP1, PGBD1, PLAGL2, RAG2, A0A8I3NGH3

GO term: sequence-specific DNA binding
Binding to DNA of a specific nucleotide composition, e.g. GC-rich DNA binding, or with a specific sequence motif or type of DNA e.g. promotor binding or rDNA binding.
Identifier: GO:0043565
Synonyms: sequence specific DNA binding
Parent terms: is a DNA binding
Child terms with annotated genes: methyl-CpG binding (19); telomeric repeat DNA binding (32); unmethylated CpG binding (7); sequence-specific single stranded DNA binding (8); sequence-specific double-stranded DNA binding (1270)
